Transcription factor: IRF5 (interferon regulatory factor 5)
Species: Homo sapiens
Database: ChEA3 tissue library, innate immunity
Content: genes co-expressed with the factor in samples of this tissue

Co-expressed genes (300):
HPS6, LMF2, KCNQ1, IKBKG, RILP, SERTAD3, HPS1, TNFRSF14, GRN, AP5Z1, C11orf68, PLEKHM2, GNPTG, DNPEP, ZFYVE28, TPRA1, C6orf47, FTL, OGFR, EGLN2, RAB35, E4F1, NAPA, LACTB, FCGRT,
CC2D1B, RALY, HDAC11, NPC2, COMMD5, STX4, SLC66A2, UBE2J2, CORO7, LY86, C8orf76, NINJ1, ZGPAT, ABHD12, SNX8, GLMP, BAX, CPTP, NAA60, MUL1, BLVRB, HDAC10, AD000671.6, METRNL, CST3,
NTAN1, TMEM51, MGAT1, PIK3R5, CTSZ, RHOG, HS1BP3, CHMP1A, MPDU1, ARHGAP10, HLX, MAD2L1BP, SLC10A3, SERTAD1, TNIP2, CHFR, DOLK, CCDC71, TICAM1, TMEM150A, FLVCR2, VPS18, SQOR, CH507-9B2.9, MOB3C,
KEAP1, STK40, SPHK1, APH1A, ARSA, GAA, ARPC5, GGTA1P, SORBS3, CCM2, SIRT7, MOB2, DNASE1L1, SPNS1, EML3, ABCD1, TEPSIN, PPP4C, INF2, RAB32, EMP3, VMA12, GET3, RELB, ORAI1,
IL4R, ARF5, HEXA, DHRSX, RNASE1, MPP1, TJP2, CRYL1, UNC93B1, FBXL6, ECM1, FADD, COMMD7, ATP6V0E1, SEMA6B, SELENOO, TSPAN4, RHBDD3, FOLR2, ARID5A, RNH1, ARHGEF10L, GPATCH3, CHKB, HEBP1,
FO538757.1, TOM1, ARL8B, RHOT2, SMIM12, MAP3K11, CD59, DPP7, ZNF707, TESK1, PWWP2B, MVP, RNASET2, FBXL12, TBXAS1, CAPNS1, CCNQ, PBDC1, ANAPC2, TNFRSF1A, PHAF1, PTCHD3P1, VKORC1, SLC52A2, NANS,
CTSF, ARL8A, CLN6, PEPD, MROH1, IDUA, ELL, SMIM3, TMEM219, ADAP1, CHMP6, LGMN, IGFLR1, C1QC, BTBD6, RNF185, TMEM14C, DNAJC25-GNG10, HGS, STARD3, CHST7, ETHE1, MAP2K3, RNF31, RNASEK,
CLIC1, SURF1, CMTM8, CASP1, ECHDC3, NFKBIE, TRAPPC1, MANBAL, IFNAR2, ZBTB45, C2orf76, RAB4B, SLC61A1, RBM42, CHMP4B, SAP30BP, ABTB1, PDRG1, MEGF6, TRADD, COMT, STX5, IRAK1, LY96, LITAF,
ITPK1, MGAT2, PIP4P1, SIRT6, SLC8B1, SHARPIN, GRIN3B, C18ORF21, NQO2, ATG4D, ARHGAP22, MAX, VAV1, TMEM115, HSD17B14, STAC3, NR1H2, SLC67A1, MTCP1, SIRT2, TM2D2, FASTKD4, PRSS36, C8orf58, ZNF787,
ADRM1, TSSC4, EMC10, COL23A1, ADI1, SDHAF2, RP11-2C24.9, RP11-443P15.2, FPGS, STAT5A, SBNO2, C1QA, BCL2L1, RNPEPL1, DOHH, DGAT1, LTBR, KDM8, CAPZB, FMO4, MTCH1, GHDC, RAB7B, PIR, EIF1,
TAFAZZIN, TNFRSF1B, ELL2, MMP19, ATP6V0D1, SLC66A1, ARPC4, RP1-228P16.1, S100A6, ADA2, LILRB5, CFD, VAMP8, LILRA6, MAN2B1, DUSP23, PGAP3, EMILIN2, PSAP, HS3ST1, GMEB2, TRIP6, LIN37, CRYBB1, HLA-E,
POLL, DRAP1, ADAT3, SCN1B, RNASE4, PITPNA, PARP12, WI2-1896O14.1, NFKBIB, DNAJB12, CIAO2B, AAR2, AC002398.9, PLEKHO1, CNPPD1, BRI3, TRIP10, BCL3, ZBTB42, SECTM1, BAG1, MYL5, UBL5, NUDT14, SGSH
